# long-chain (3S)-3-hydroxyacyl-CoA dehydrogenase (NAD+) activity

Organism: Xenopus laevis
Source: Gene Ontology annotations
Aspect: molecular function
Evidence codes: IEA electronic annotation

Catalysis of the reaction: a long-chain (3S)-3-hydroxy fatty acyl-CoA + NAD+ = a long-chain 3-oxo-fatty acyl-CoA + H+ + NADH. A long-chain fatty acid has an aliphatic tail containing 13 to 22 carbons.

Genes annotated directly (2):
- hadha.L (hydroxyacyl-CoA dehydrogenase trifunctional multienzyme complex subunit alpha L homeolog): enables, IEA
- hadha.S (hydroxyacyl-CoA dehydrogenase trifunctional multienzyme complex subunit alpha S homeolog): enables, IEA

Identifier: GO:0016509
Parent terms: is a (3S)-3-hydroxyacyl-CoA dehydrogenase (NAD+) activity
